# Malaria, Falciparum

Organism: Homo sapiens
Source: DisGeNET, curated associations
Class: Disease or Syndrome

Associated genes (4):
- CR1 (complement C3b/C4b receptor 1 (Knops blood group)): score 0.36; CTD; 2 papers
- HBB (hemoglobin subunit beta): score 0.33; CTD; 1 papers
- CLEC11A (C-type lectin domain containing 11A): score 0.31; CTD; 1 papers
- FAS (Fas cell surface death receptor): score 0.30; CTD; 1 papers

UMLS: C0024535
